Organism: Xenopus tropicalis
Source: Alliance of Genome Resources disease annotations
Evidence codes: IEA electronic annotation

Associated genes (1):
- tf (transferrin): implicated via orthology, IEA based on TF (Hsa), Trf (Mmu)

Disease: atransferrinemia
A metal metabolism disorder that is characterized by transferrin deficiency, microcytic anemia, and iron loading, and has material basis in autosomal recessive inheritance of homozygous or compound heterozygous mutation in the structural gene for transferrin (TF) on chromosome 3q22.
Identifier: DOID:0050649
Synonyms: Congenital Atransferrinemia; Familial hypotransferrinemia; TF-RELATED CONDITION
Parent terms: is a autosomal recessive disease; is a metal metabolism disorder
